Gene list: Aminolevulinate dehydratase deficiency porphyria
Species: Homo sapiens
Database: Enrichr library Rare Diseases AutoRIF Gene Lists
Set type: genes associated with a disease
Resource: https://amp.pharm.mssm.edu/geneshot/

Genes (19):
- CYP2E1 (cytochrome P450 family 2 subfamily E member 1)
- SRI (sorcin)
- ALAD (aminolevulinate dehydratase)
- HP (haptoglobin)
- CYP1A1 (cytochrome P450 family 1 subfamily A member 1)
- MAK (male germ cell associated kinase)
- AHR (aryl hydrocarbon receptor)
- ALAS1 (5'-aminolevulinate synthase 1)
- DAP (death associated protein)
- AIP (AHR interacting HSP90 co-chaperone)
- CPO (carboxypeptidase O)
- GAN (gigaxonin)
- ALAS2 (5'-aminolevulinate synthase 2)
- INS (insulin)
- UROS (uroporphyrinogen III synthase)
- HMBS (hydroxymethylbilane synthase)
- SARDH (sarcosine dehydrogenase)
- PPOX (protoporphyrinogen oxidase)
- KIT (KIT proto-oncogene, receptor tyrosine kinase)
